Organism: Homo sapiens
Source: miEAA, NPInter mature

microRNAs (1):
hsa-miR-27b-3p

microRNA set: VE-cadherin
